Organism: Homo sapiens
Source: Enrichr library Rummagene signatures
Set type: gene sets mined from supplementary tables of open-access papers
Resource: https://rummagene.com/

Labelled up (138):
- CBX2 (chromobox 2)
- CCBE1 (collagen and calcium binding EGF domains 1)
- CCNQ (cyclin Q)
- CDK4 (cyclin dependent kinase 4)
- CIITA (class II major histocompatibility complex transactivator)
- CNTN1 (contactin 1)
- COL3A1 (collagen type III alpha 1 chain)
- CREB3 (cAMP responsive element binding protein 3)
- CRYM (crystallin mu)
- CTDP1 (CTD phosphatase 1)
- CTSH (cathepsin H)
- DBP (D-box binding PAR bZIP transcription factor)
- DDR2 (discoidin domain receptor tyrosine kinase 2)
- DDX1 (DEAD-box helicase 1)
- DKC1 (dyskerin pseudouridine synthase 1)
- DLL4 (delta like canonical Notch ligand 4)
- DUSP26 (dual specificity phosphatase 26)
- EDNRB (endothelin receptor type B)
- ELOB (elongin B)
- ENG (endoglin)
- F2R (coagulation factor II thrombin receptor)
- FGF7 (fibroblast growth factor 7)
- FOXP2 (forkhead box P2)
- FOXP4 (forkhead box P4)
- FZD8 (frizzled class receptor 8)
- GMNN (geminin DNA replication inhibitor)
- GRB7 (growth factor receptor bound protein 7)
- HAND2 (heart and neural crest derivatives expressed 2)
- HAX1 (HCLS1 associated protein X-1)
- HEY1 (hes related family bHLH transcription factor with YRPW motif 1)
- HIVEP3 (HIVEP zinc finger 3)
- HLF (HLF transcription factor, PAR bZIP family member)
- HLX (H2.0 like homeobox)
- HNF4G (hepatocyte nuclear factor 4 gamma)
- HSF2 (heat shock transcription factor 2)
- HSPA5 (heat shock protein family A (Hsp70) member 5)
- HYAL2 (hyaluronidase 2)
- INS (insulin)
- INSM1 (INSM transcriptional repressor 1)
- KLF9 (KLF transcription factor 9)
- LARP1 (La ribonucleoprotein 1, translational regulator)
- LDB2 (LIM domain binding 2)
- LGALS9 (galectin 9)
- LGALS9B (galectin 9B)
- LGALS9C (galectin 9C)
- LSM7 (LSM7 homolog, U6 small nuclear RNA and mRNA degradation associated)
- MAGEL2 (MAGE family member L2)
- MAP2K5 (mitogen-activated protein kinase kinase 5)
- MAPK8IP1 (mitogen-activated protein kinase 8 interacting protein 1)
- MAPRE3 (microtubule associated protein RP/EB family member 3)
- MED19 (mediator complex subunit 19)
- MEF2C (myocyte enhancer factor 2C)
- MEIS3 (Meis homeobox 3)
- MEIS3P1 (Meis homeobox 3 pseudogene 1)
- MEIS3P2 (Meis homeobox 3 pseudogene 2)
- MLXIPL (MLX interacting protein like)
- MTPAP (mitochondrial poly(A) polymerase)
- MYT1 (myelin transcription factor 1)
- NANOS1 (nanos C2HC-type zinc finger 1)
- NCK2 (NCK adaptor protein 2)
- NDN (necdin, MAGE family member)
- NDUFA13 (NADH:ubiquinone oxidoreductase subunit A13)
- NEUROD1 (neuronal differentiation 1)
- NGDN (neuroguidin)
- NGF (nerve growth factor)
- NKX2-2 (NK2 homeobox 2)
- NOVA1 (NOVA alternative splicing regulator 1)
- NPAS3 (neuronal PAS domain protein 3)
- NPM1 (nucleophosmin 1)
- NR0B1 (nuclear receptor subfamily 0 group B member 1)
- NR6A1 (nuclear receptor subfamily 6 group A member 1)
- NRARP (NOTCH regulated ankyrin repeat protein)
- NUP93 (nucleoporin 93)
- OSR2 (odd-skipped related transciption factor 2)
- PAX6 (paired box 6)
- PF4 (platelet factor 4)
- PF4V1 (platelet factor 4 variant 1)
- PFDN5 (prefoldin subunit 5)
- PHB2 (prohibitin 2)
- PHF1 (PHD finger protein 1)
- PHGDH (phosphoglycerate dehydrogenase)
- PIK3R2 (phosphoinositide-3-kinase regulatory subunit 2)
- POLR1C (RNA polymerase I and III subunit C)
- POLR2I (RNA polymerase II subunit I)
- POU2F3 (POU class 2 homeobox 3)
- PPP1CA (protein phosphatase 1 catalytic subunit alpha)
- PRKACA (protein kinase cAMP-activated catalytic subunit alpha)
- PRKD1 (protein kinase D1)
- PRR16 (proline rich 16)
- PSMB5 (proteasome 20S subunit beta 5)
- PSMC2 (proteasome 26S subunit, ATPase 2)
- PSME1 (proteasome activator subunit 1)
- PTGIS (prostaglandin I2 synthase)
- RAB26 (RAB26, member RAS oncogene family)
- RGMA (repulsive guidance molecule BMP co-receptor a)
- RORB (RAR related orphan receptor B)
- RPS6KA5 (ribosomal protein S6 kinase A5)
- SERPINE2 (serpin family E member 2)
- SLC38A3 (solute carrier family 38 member 3)
- SLIT3 (slit guidance ligand 3)
- SNAI2 (snail family transcriptional repressor 2)
- SOX12 (SRY-box transcription factor 12)
- SRF (serum response factor)
- SRY (sex determining region Y)
- SSBP3 (single stranded DNA binding protein 3)
- SSBP4 (single stranded DNA binding protein 4)
- STK40 (serine/threonine kinase 40)
- SUSD4 (sushi domain containing 4)
- TAF9 (TATA-box binding protein associated factor 9)
- TAGLN3 (transgelin 3)
- TBL1X (transducin beta like 1 X-linked)
- TBL1Y (transducin beta like 1 Y-linked)
- TCEAL1 (transcription elongation factor A like 1)
- TCF21 (transcription factor 21)
- TCF7 (transcription factor 7)
- TEAD3 (TEA domain transcription factor 3)
- THRSP (thyroid hormone responsive)
- TLE2 (TLE family member 2, transcriptional corepressor)
- TLR4 (toll like receptor 4)
- TMSB4X (thymosin beta 4 X-linked)
- TRIM6 (tripartite motif containing 6)
- TRIP6 (thyroid hormone receptor interactor 6)
- TSHZ1 (teashirt zinc finger homeobox 1)
- TSPYL2 (TSPY like 2)
- TWIST1 (twist family bHLH transcription factor 1)
- TXK (TXK tyrosine kinase)
- TXN (thioredoxin)
- USP2 (ubiquitin specific peptidase 2)
- VGLL3 (vestigial like family member 3)
- VWC2L (von Willebrand factor C domain containing 2 like)
- YBX1 (Y-box binding protein 1)
- ZCCHC12 (zinc finger CCHC-type containing 12)
- ZCCHC18 (zinc finger CCHC-type containing 18)
- ZFHX4 (zinc finger homeobox 4)
- ZFP36L2 (ZFP36 like 2 zinc finger CCCH-type)
- ZNF394 (zinc finger protein 394)
- ZNF688 (zinc finger protein 688)
- ZNF697 (zinc finger protein 697)

Gene set: PMC6547541-13059 2019 1713 MOESM2 ESM.xlsx-PageRank UP-Unnamed 14
Study: PMC6547541
